Gene group: Sulfuric ester hydrolases (SEHYD)
Species: Drosophila melanogaster
Database: FlyBase gene groups
Identifier: FBgg0001543
Parent terms: subgroup of Ester bond hydrolases (EBH)
Child terms with annotated genes: Unclassified sulfuric ester hydrolases (SEHYD-U) (1); N-acetylglucosamine-6-sulfatases (NAG6S) (3); N-acetylgalactosamine-4-sulfatases (NAG4S) (4)

Unclassified sulfuric ester hydrolases (SEHYD-U) (1):
- Ids (Iduronate 2-sulfatase)

N-acetylglucosamine-6-sulfatases (NAG6S) (3):
Sulf1, CG18278, CG30059

N-acetylgalactosamine-4-sulfatases (NAG4S) (4):
- CG32191 (uncharacterized protein)
- CG7402 (uncharacterized protein)
- CG7408 (uncharacterized protein)
- CG8646 (uncharacterized protein)
